Organism: Homo sapiens
Source: ChEA3, GTEx co-expression library
Content: the 300 genes whose expression follows the factor's most closely across GTEx samples

Co-expressed genes (300):
TGS1, PALB2, MED1, SMCR8, ZNF669, UTP15, SPTY2D1, ABT1, DHX8, ZNF317, NPAT, WAPL, SNRNP40, CHAMP1, MED6, ZBTB6, CSTF1, PPAN, TMPPE, WDR43, QTRT2, GMEB1, CLP1, TGFBRAP1, ZNF773,
SMG8, ANAPC1, GNL3L, ZNF526, ZNF264, ZNF557, ABRAXAS2, POLH, NUP153, ZNF805, NOP14, YTHDF2, ZNF416, KTI12, ZNF26, PRPF40A, ZNF800, VTI1A, NSMAF, ZBTB2, DDX28, NOL11, UTP3, ZSCAN25, BORA,
NUFIP1, HAUS2, ZNF79, ALG10B, SNW1, UBL7-DT, ZNF155, UTP25, NIPA2, PRPF4, MASTL, CENPL, UTP14A, HPS6, TNPO3, TAF4B, SLC30A6, RNF111, BLOC1S4, NIP7, ASB7, RBBP5, HEATR1, ZNF490, WDR36,
VHL, KICS2, ZNF845, RAMAC, DHX33, MRM2, POLR1F, ZNF587B, TOPBP1, POMK, RPUSD2, PATL1, SRP72, FDXACB1, PGBD4, AP4E1, POP1, PMS2, ZNF530, ZNF324B, ZNF45, SAAL1, ALG11, EXO5, ZNF619,
ALG10, TAF2, RIC1, SMG1P5, DCLRE1C, PPP1R8, LINS1, LCORL, SMG1P6, MRE11, GTF3C4, ZNF597, EFTUD2, SLC7A6OS, ZNF383, ZNF134, ZNF749, ZUP1, BRCA2, EXOSC2, NCOA3, WDR3, NOC3L, ZNF699, ZNF813,
DHX37, SMU1, RBM15, TRMT6, GATC, NRAS, DDX6, GABPB1, ZNF654, WDR89, ATP6V0A2, ZCCHC7, GPN1, NIFK, KBTBD4, WDR4, GCC1, YARS2, POLR1B, PRIM1, ANKRD33B, RAD18, PSME3, ITGA4, SART3,
ZBED4, ABCE1, METTL13, SERPINE3, FANCB, POLR3C, INTS5, SNIP1, MOB1A, PRKDC, MIS18BP1, RFX7, NUP37, XRCC5, UTP23, DKC1, TENT2, AIRIM, RRP1B, RFC2, NOM1, NDC1, NIN, EIF1AD, GTF2H2C,
NAT10, GPN2, RNF4, MARS2, SLX4IP, AQR, DBR1, DDX18, TIGAR, POLE3, M6PR, CDK12, TP53, MGAT2, AFG2B, DCLRE1B, WRAP53, LSM12, ZBTB11, RBM27, TP53RK, MCPH1, TAF1B, PSMD5, SCYL3,
BOLA2, MAK16, SRFBP1, CDC23, G3BP1, TWNK, RNF113A, PYROXD1, TUT7, PRPF18, RUMY1, TTF2, CDKAL1, ZNF430, NUP205, NME6, TRIAP1, RAB35, RAB8A, IGF2R, NFKB1, SERBP1, ISY1, RUMY2, SUZ12,
BACC1, ZNF770, KRR1, MGME1, WDR76, SMG1P3, ENTPD1-AS1, LNPEP, NUP50, ZNF224, CCDC71, FAAP24, WDR74, BAX, RSL1D1, CDCA4, ALKBH8, STK4, CXorf38, PHF5A, CENPBD1P, CTCF, ATAD5, GAR1, RIOK2,
MRPL9, PDCD11, ZNF778, LTV1, SIKE1, USP10, GNB1L, ACTR2, FASTKD3, LPXN, ZNF180, WRN, CEPT1, RMP64, EXOC8, METTL8, PINX1, NOP2, DNAJC14, ZCCHC4, EXOSC9, KLHL18, SHQ1, GTPBP4, ATP7A,
SLC9A7, DDX46, COA7, MSH3, NSUN2, PROSER1, SHOC2, GTF3C3, ZNF468, VCPIP1, SMG1P1, DCTN5, ASCC3, TANK, UBE4A, MCM6, SNORA62, CDC40, SMNDC1, TTC9C, XPC, TYW2, PES1, DR1, CHD8

Transcription factor: ZBTB24 (zinc finger and BTB domain containing 24)
